Disease: Hemoglobin M Disease
Species: Homo sapiens
Database: DisGeNET, all sources
UMLS: C3665425
Class: Disease or Syndrome

Score 0.3 or more (3):
HBA1, HBA2, HBB

Score below 0.1, mostly text-mined (4):
- CYB5R3 (cytochrome b5 reductase 3)
- CYB5A (cytochrome b5 type A)
- DECR1 (2,4-dienoyl-CoA reductase 1)
- DLD (dihydrolipoamide dehydrogenase)
